GO term: methionine-tRNA ligase activity
Species: Danio rerio
Database: Gene Ontology annotations
Description: Catalysis of the reaction: ATP + L-methionine + tRNA(Met) = AMP + diphosphate + L-methionyl-tRNA(Met).
Identifier: GO:0004825
Synonyms: methionyl-tRNA synthetase activity
Parent terms: is a aminoacyl-tRNA ligase activity
Aspect: molecular function
Evidence codes: IEA electronic annotation

Genes annotated directly (2):
- mars1 (methionyl-tRNA synthetase 1): enables, IEA
- mars2 (methionyl-tRNA synthetase 2, mitochondrial): enables, IEA
